Disease: Gait, Drop Foot
Species: Homo sapiens
Database: DisGeNET, all sources
UMLS: C0427149
Class: Finding

Score 0.3 or more (4):
- L1CAM (L1 cell adhesion molecule)
- SOD1 (superoxide dismutase 1)
- MSL3 (MSL complex subunit 3)
- TTC19 (tetratricopeptide repeat domain 19)

Score 0.1 to 0.3 (47):
ATP1A1 CAPN1 CLIC2 COX6A1 EGR2 FHL1 HARS1 HINT1 HSPB1 IGHMBP2 KARS1 LMNA MARS1 MPV17 MPZ MYH7 NEFL PDK3 PMP2 PMP22 POLG TIA1 TTN RAB7A GAN
SQSTM1 HSPB3 MFN2 SCO2 GNE KIF1B HSPB8 DCAF8 DHH GDAP1 SLC30A10 TDP1 KLHL9 PRX GNB4 INF2 COA7 SBF2 LRSAM1 SLC25A46 MTRFR ADSS1
